DDIAS (Homo sapiens): relations recorded in MSigDB transcription factor motif sets

DDIAS has its expression controlled by ELK1; MAZ; PCBP1; SP1.